Organism: Homo sapiens
Source: Harmonizome dataset GeneRIF Biological Term Annotations
Set type: biological term
Association: gene-biological term associations from literature-supported statements describing functions of genes
Measurement: association by literature curation

Genes (92):
KIR2DL2 NOTCH1 RCBTB1 CD24 MLANA EPB42 FOXA1 CDC25C FGF4 CHUK MYC CFTR PADI1 KDM3B GPR39 CDKN2A AQP1 NES PMAIP1 BMP4 MPL OPN3 TGFBR2 BAX SLC35H1
MYEOV SOD3 KIR2DL1 MYP3 DRD2 MECOM PTPN11 EYA1 TF CYCS TPST1 PAFAH1B1 KCNRG KCNH7 HLA-DRB1 SLC2A1 MCM8 HDAC6 SEC23B ATM GYPA SRA1 ANXA7 CUX1 ARX
KMT2E TARDBP NOTCH2 LMNB1 SYK CHRM2 BCL2 JAK3 EPB41 CASC15 PADI3 DCX FRMPD1 CKM LOXL1 SLC4A1 MMP2 ANK1 FRA11F ACHE KIR2DL3 TRAF6 TRPV1 FRA1B MSI2
FOXG1 GRIN1 EPB41L3 MIR143 SFRP4 KCNJ6 MMP7 TP53INP1 GPSM1 CDK6 OLR1 STOM VWF RTN4 PTPN6 LYN CASP3

Gene list: band
